Organism: Homo sapiens
Source: Harmonizome dataset HMDB Metabolites of Enzymes
Set type: metabolite
Association: protein-metabolite associations by manual literature curation
Measurement: association by literature curation

Genes (77):
- ATP11A (ATPase phospholipid transporting 11A)
- PLA2G15 (phospholipase A2 group XV)
- PLTP (phospholipid transfer protein)
- PITPNM1 (phosphatidylinositol transfer protein membrane associated 1)
- PLD2 (phospholipase D2)
- LRAT (lecithin retinol acyltransferase)
- MOGAT2 (monoacylglycerol O-acyltransferase 2)
- PLA2G6 (phospholipase A2 group VI)
- PLD1 (phospholipase D1)
- ATP11B (ATPase phospholipid transporting 11B (putative))
- CHKA (choline kinase alpha)
- LCAT (lecithin-cholesterol acyltransferase)
- ARFGAP1 (ARF GTPase activating protein 1)
- PLA2G1B (phospholipase A2 group IB)
- PEBP4 (phosphatidylethanolamine binding protein 4)
- ABCB4 (ATP binding cassette subfamily B member 4)
- PCYT1B (phosphate cytidylyltransferase 1B, choline)
- ATP10D (ATPase phospholipid transporting 10D (putative))
- PLA2G2E (phospholipase A2 group IIE)
- SGMS1 (sphingomyelin synthase 1)
- PLA2G4F (phospholipase A2 group IVF)
- CHPT1 (choline phosphotransferase 1)
- PITPNM2 (phosphatidylinositol transfer protein membrane associated 2)
- PLD3 (phospholipase D family member 3)
- PLA2G12B (phospholipase A2 group XIIB)
- ATP10B (ATPase phospholipid transporting 10B (putative))
- PLSCR5 (phospholipid scramblase family member 5)
- PITPNA (phosphatidylinositol transfer protein alpha)
- PLA2G4E (phospholipase A2 group IVE)
- PLA2G4A (phospholipase A2 group IVA)
- SGMS2 (sphingomyelin synthase 2)
- ATP9A (ATPase phospholipid transporting 9A)
- PLSCR3 (phospholipid scramblase 3)
- LPCAT1 (lysophosphatidylcholine acyltransferase 1)
- PLA2G5 (phospholipase A2 group V)
- CLC (Charcot-Leyden crystal galectin)
- ATP8A1 (ATPase phospholipid transporting 8A1)
- PLSCR4 (phospholipid scramblase 4)
- PCTP (phosphatidylcholine transfer protein)
- PLA2G12A (phospholipase A2 group XIIA)
- ATP8A2 (ATPase phospholipid transporting 8A2)
- PLA2G3 (phospholipase A2 group III)
- PNPLA6 (patatin like domain 6, lysophospholipase)
- LPCAT2 (lysophosphatidylcholine acyltransferase 2)
- PEMT (phosphatidylethanolamine N-methyltransferase)
- PLSCR1 (phospholipid scramblase 1)
- LYPLA2 (lysophospholipase 2)
- PLD4 (phospholipase D family member 4)
- PCYT1A (phosphate cytidylyltransferase 1A, choline)
- ATP8B1 (ATPase phospholipid transporting 8B1)
- ATP8B3 (ATPase phospholipid transporting 8B3)
- ATP8B4 (ATPase phospholipid transporting 8B4 (putative))
- APOA5 (apolipoprotein A5)
- PITPNB (phosphatidylinositol transfer protein beta)
- CEPT1 (choline/ethanolamine phosphotransferase 1)
- BDH1 (3-hydroxybutyrate dehydrogenase 1)
- PLD6 (phospholipase D family member 6)
- PEBP1 (phosphatidylethanolamine binding protein 1)
- ATP8B2 (ATPase phospholipid transporting 8B2)
- PITPNM3 (PITPNM family member 3)
- PLA2G4C (phospholipase A2 group IVC)
- PLA2G4D (phospholipase A2 group IVD)
- PLB1 (phospholipase B1)
- ATP10A (ATPase phospholipid transporting 10A (putative))
- PLA2G2A (phospholipase A2 group IIA)
- PTDSS1 (phosphatidylserine synthase 1)
- ATP11C (ATPase phospholipid transporting 11C (ATP11C blood group))
- PLA2G4B (phospholipase A2 group IVB)
- PLA2G2C (phospholipase A2 group IIC)
- SCGB1A1 (secretoglobin family 1A member 1)
- PLCD3 (phospholipase C delta 3)
- PLA2G2F (phospholipase A2 group IIF)
- LPCAT3 (lysophosphatidylcholine acyltransferase 3)
- LYPLA1 (lysophospholipase 1)
- PLA2G10 (phospholipase A2 group X)
- PLSCR2 (phospholipid scramblase 2)
- PLA2G2D (phospholipase A2 group IID)

Gene list: PC(18:4(6Z,9Z,12Z,15Z)/16:0)
Link: http://www.hmdb.ca/metabolites/HMDB08232
